M.vla
Caenorhabditis elegans, WormBase anatomy annotations

post-embryonic cell of pedigree M.vla

Identifier: WBbt:0007179
Parent terms: is a post-embryonic cell

Genes expressed here (3):
- fozi-1 (Formin-homology and zinc finger domains protein 1): WBPaper00028855
- hlh-8 (Twist-related protein): WBPaper00003174
- mls-2 (Homeobox protein mls-2): WBPaper00026712
